protein-N-terminal-glutamate acetyltransferase activity
Candida albicans SC5314, Gene Ontology annotations

Catalysis of the reaction: acetyl-CoA + N-terminal L-glutamate in peptide = CoA + N-acetyl-L-glutamate-peptide.

Identifier: GO:1990190
Synonyms: peptide-glutamate-alpha-N-acetyltransferase activity; protein-N-terminal-glutamate-alpha-N-acetyltransferase activity
Parent terms: is a protein-N-terminal amino-acid acetyltransferase activity
Aspect: molecular function
Evidence codes: IBA biological aspect of ancestor; IEA electronic annotation

Genes annotated directly (1):
- CAALFM_CR10400WA (peptide alpha-N-acetyltransferase complex A subunit): enables, IEA; IBA
